# regulation of nitric-oxide synthase activity

Organism: Canis lupus familiaris
Source: Gene Ontology annotations
Aspect: biological process
Evidence codes: ISS sequence or structural similarity

Any process that modulates the activity of the enzyme nitric-oxide synthase.

Genes annotated directly (1):
- LEP (leptin): involved in, ISS

Identifier: GO:0050999
Synonyms: nitric-oxide synthase regulator; NOS regulator; regulation of NOS activity
Parent terms: is a regulation of oxidoreductase activity
